Organism: Xenopus laevis
Source: Gene Ontology annotations
Aspect: biological process
Evidence codes: ISS sequence or structural similarity

Genes annotated directly (1):
- fgf1.L (fibroblast growth factor 1 L homeolog): acts upstream of or within, ISS

GO term: positive regulation of cholesterol biosynthetic process
Any process that activates or increases the frequency, rate or extent of the chemical reactions and pathways resulting in the formation of cholesterol.
Identifier: GO:0045542
Synonyms: positive regulation of cholesterol anabolism; positive regulation of cholesterol biosynthesis; positive regulation of cholesterol formation; positive regulation of cholesterol synthesis; up regulation of cholesterol biosynthetic process; up-regulation of cholesterol biosynthetic process
Parent terms: is a regulation of cholesterol biosynthetic process; is a positive regulation of cholesterol metabolic process; is a positive regulation of sterol biosynthetic process; is a positive regulation of alcohol biosynthetic process
Regulates: positively regulates cholesterol biosynthetic process
